Organism: Homo sapiens
Source: Probes & Drugs

Targets (4):
- CYP2C9 (cytochrome P450 family 2 subfamily C member 9): biochemical pActivity 8.1
- IMPA1 (inositol monophosphatase 1): biochemical pActivity 5.0
- KMT2A (lysine methyltransferase 2A): biochemical pActivity 5.05
- MEN1 (menin 1): biochemical pActivity 5.05

Compound: PD227760
